negative regulation of lipid storage
Homo sapiens, Gene Ontology annotations

Any process that decreases the rate, frequency or extent of lipid storage. Lipid storage is the accumulation and maintenance in cells or tissues of lipids, compounds soluble in organic solvents but insoluble or sparingly soluble in aqueous solvents. Lipid reserves can be accumulated during early developmental stages for mobilization and utilization at later stages of development.

Identifier: GO:0010888
Parent terms: is a regulation of lipid storage; is a negative regulation of cellular process; is a negative regulation of lipid localization
Regulates: negatively regulates lipid storage
Child terms with annotated genes: negative regulation of cholesterol storage (10); negative regulation of triglyceride storage (1)
Aspect: biological process
Evidence codes: IDA direct assay; IEA electronic annotation; IMP mutant phenotype; ISS sequence or structural similarity; NAS non-traceable author statement

Genes annotated directly (12):
- NFKBIA (NFKB inhibitor alpha): acts upstream of, IMP PMID:16938301
- LEP (leptin): involved in, IEA
- MIR138-1 (microRNA 138-1): involved in, IDA (part of negative regulation of fat cell differentiation; occurs in mesenchymal stem cell of adipose tissue) PMID:31769250
- ABCG1 (ATP binding cassette subfamily G member 1): involved in, IEA
- ITGAV (integrin subunit alpha V): involved in, IMP PMID:15215180
- PPARG (peroxisome proliferator activated receptor gamma): involved in, IEA; ISS (occurs in anterior wall of right ventricle) PMID:29695452
- PTPN2 (protein tyrosine phosphatase non-receptor type 2): involved in, ISS
- IL6 (interleukin 6): involved in, NAS PMID:16464856
- CRP (C-reactive protein): involved in, IDA PMID:18322245
- CLSTN3 (calsyntenin 3): involved in, ISS
- ITGB3 (integrin subunit beta 3): involved in, IMP PMID:15215180
- TNF (tumor necrosis factor): involved in, NAS PMID:16464856

Further genes annotated to more specific terms (8):
TTC39B NR1H2 ABCA1 NR1H3 PPARA CES1 MIR146A TREM2
